Transcription factor: NKX2-5 (NK2 homeobox 5)
Species: Homo sapiens
Database: ChEA3 tissue library, heart
Content: genes co-expressed with the factor in samples of this tissue

Co-expressed genes (300):
C1QTNF4, TBX2, IRX4, NEURL2, MMP15, GJA3, IRX1, TRPC3, ZSCAN1, IRX2, RTN4RL1, OBSL1, IRX2-DT, NKX2-6, FAM201B, PRRT4, WNT2, HCN4, GRIA4, EPHB3, ADGRB2, ADRA2B, DOK4, VCAM1, PCDHB8,
RADIL, SMAD6, ERBB2, MAGEF1, IL25, ADGRG7, LBH, TSPAN15, EXTL3, RP1-161N10.1, CENPVL3, IL17D, KCNH7, REPIN1, PTH1R, WFIKKN1, SREBF2, RP11-1348G14.6, TNNI1, LRRN4, SORCS1, ANKRD63, APBB1, CREM, BRAT1,
PIGQ, WNT11, FGF16, SMTNL2, BBLN, GATA4, ID4, KIF26A, GATA5, BNIP3, TLE6, CCDC60, CPS1, ATP1A1, FBN2, MAN1C1, TMEM129, MAGED2, AKAP8L, NRXN1, RSPH14, ZNF219, CNTN5, PNMA8B, B4GAT1,
MIB2, SPSB4, RXRG, HDAC5, BMP2, CACNA1D, EGFEM1P, ARTN, ALDH4A1, COL18A1, KLHDC3, ALDOA, TBX10, CACNG6, SPATA25, KLHL14, DACT1, IGFALS, IRF2BPL, NR2F6, RIMS3, PTH2, PLD3, CLCNKB, BAMBI,
SNTA1, SCRN2, KIF26B, TPI1, PFKP, VSTM2L, PCDHAC1, PRDX2, SLIT1, ABHD8, SAMD10, PSAPL1, FAAP100, PAGR1, FRAT1, TSPOAP1, ADCK5, PDXP, ZNF775, NTN3, FBXO46, RP11-262H14.5, ANKRD16, DHRS13, RP11-120I21.3,
PRDM16, PLEKHH3, ALKBH5, PEMT, ASTN1, ZSCAN18, BMP7, SCRIB, PPP2R1A, ARRDC1, LRRC24, MEIS2, C9orf50, RHOT2, MIR1915HG, USH1G, CITED4, H1-10, ARHGAP45, NT5C, MCRIP2P1, LRRC75B, RBM38, WDR86, TAFA4,
KIAA0319, RCSD1, CCDC102A, SIX5, SEPTIN12, SH3GLB2, GPSM1, NT5C3B, ID3, CRACR2B, DEAF1, TMEM259, TSTD1, LRRC14, AC007325.4, PGAM1, CCDC8, ENDOG, PPP1R26, TMEM161A, DHX30, ENTREP1, LTBP1, TRMU, PPFIA2,
ABCA7, SORCS3, NDN, POLRMT, CHDH, RP11-544M22.13, TMC6, MIF, GCK, SRCIN1, CCR10, PIN1, EPHA8, DERL3, ICAM4, ALK, ZNF837, SHROOM2, COL22A1, C1orf159, VWDE, RP11-561C5.4, ABHD17A, BEX4, SAMD1,
EGLN1P1, JPH2, MVB12B, FAM171A2, PACS2, GPS1, PTOV1, TAF6L, AP000344.4, AMH, CBX4, CROCCP4, NECAB3, HID1, CORO7-PAM16, ADAM11, MEGF8, SLC33A2, PPP1R16A, COQ8B, GAL3ST3, RP11-290H9.2, RP11-629F19.1, CORO6, DKKL1,
MASP1, SHD, HMG20B, ZNF444, TIGD5, SCMH1, THA1P, DIPK1B, SMARCD3, RHPN1, NRSN2, GPR153, FAM3A, FAM222A, MYH6, ASB2, COL11A2, RAB40C, RGS12, MAPK8IP3, FBH1, TPGS1, ABTB2, CDC34, DOC2GP,
HGFAC, IRF2BP1, RBM42, SLC30A3, MRPL28, OGDHL, CDK9, OTOGL, THAP11, HAND2, SC5D, NUDT16L1, IRX3, CORO7, LAMB2, NISCH, BBS1, SLC26A11, PDK1, CTBP1, SLC34A3, ZNRF3, WDR18, TEDC1, NAT14,
RPSAP33, LRRN3, ATAD3A, AC009133.22, GBA2, MSX2, ZNF853, HDHD5, PLAAT1, UNC5CL, AJM1, OTUB1, WDR6, SSBP4, TRAPPC9, SPEG, BCAT2, RABEP2, ATP6V1G1P4, GATA6, AKAP17A, PRSS50, WNT5B, OXLD1, KNDC1
